# ubiquitin-like protein-specific protease activity

Organism: Homo sapiens
Source: Harmonizome dataset GO Molecular Function Annotations 2015
Set type: molecular function

Catalysis of the hydrolysis of peptide or isopeptide bonds within small proteins such as ubiquitin or ubiquitin-like proteins (e.g. APG8, ISG15, NEDD8, SUMO), or between the small protein and a larger protein to which it has been conjugated. (Gene Ontology, GO_0019783)

Genes (95):
USP3, VCPIP1, SENP8, CYLD, USP51, USP42, USP17L22, USP32, SENP6, USPL1, USP5, USP8, OTUD7B, OTUD5, BAP1, UFSP2, USP17L21, USP44, USP30, ATXN3, USP4, USP46, YOD1, USP17L5, USP14,
USP17L12, MYSM1, UFSP1, STAMBP, USP2, UFD1, OTUB2, UCHL1, USP24, OTUD6A, USP13, USP47, USP11, USP17L10, BRCC3, OTULIN, OTUD1, USP35, USP28, USP12, COPS5, USP43, UCHL5, USP22, USP9Y,
USP31, USP17L17, USP36, SENP2, USP9X, USP18, TNFAIP3, USP19, ZRANB1, OTUD3, USP37, USP15, OTUD4, USP48, USP26, USP29, USP6, USP49, USP45, USP21, UCHL3, USP33, USP17L18, USP7, OTUD7A,
TNIP1, OTUB1, USP17L19, SENP1, USP20, USP25, FAM76B, USP17L2, USP17L20, JOSD2, USP1, USP40, USP10, ATXN3L, USP34, USP17L13, EIF3F, USP17L11, USP16, USP38

Link: http://amigo.geneontology.org/amigo/term/GO:0019783
